Organism: Homo sapiens
Source: miEAA, NPInter mature

microRNAs (67):
- hsa-miR-1-3p
- hsa-miR-100-3p
- hsa-miR-105-3p
- hsa-miR-1178-3p
- hsa-miR-1257
- hsa-miR-125b-2-3p
- hsa-miR-1283
- hsa-miR-144-3p
- hsa-miR-182-3p
- hsa-miR-183-3p
- hsa-miR-187-3p
- hsa-miR-197-3p
- hsa-miR-202-3p
- hsa-miR-203a-3p
- hsa-miR-2052
- hsa-miR-206
- hsa-miR-221-3p
- hsa-miR-222-3p
- hsa-miR-223-3p
- hsa-miR-224-3p
- hsa-miR-297
- hsa-miR-29a-3p
- hsa-miR-30a-3p
- hsa-miR-30b-3p
- hsa-miR-30c-1-3p
- hsa-miR-30d-3p
- hsa-miR-30e-3p
- hsa-miR-31-3p
- hsa-miR-3145-3p
- hsa-miR-3148
- hsa-miR-3171
- hsa-miR-323a-3p
- hsa-miR-329-3p
- hsa-miR-362-3p
- hsa-miR-374a-3p
- hsa-miR-376c-3p
- hsa-miR-421
- hsa-miR-493-3p
- hsa-miR-495-3p
- hsa-miR-497-3p
- hsa-miR-508-3p
- hsa-miR-509-3p
- hsa-miR-513a-3p
- hsa-miR-513b-5p
- hsa-miR-520d-3p
- hsa-miR-522-3p
- hsa-miR-524-3p
- hsa-miR-545-3p
- hsa-miR-548c-3p
- hsa-miR-548g-3p
- hsa-miR-548m
- hsa-miR-548v
- hsa-miR-552-3p
- hsa-miR-561-3p
- hsa-miR-567
- hsa-miR-568
- hsa-miR-577
- hsa-miR-601
- hsa-miR-603
- hsa-miR-613
- hsa-miR-616-3p
- hsa-miR-628-3p
- hsa-miR-7-1-3p
- hsa-miR-7-2-3p
- hsa-miR-875-3p
- hsa-miR-885-3p
- hsa-miR-888-3p

microRNA set: CASP3
